Organism: Saccharomyces cerevisiae S288C
Source: Saccharomyces Genome Database phenotype annotations

Genes whose perturbation gives this phenotype (1):
- RDL1 (thiosulfate sulfurtransferase RDL1): null, classical genetics, sulfur-starvation | thiosulfate (0.2mM), thiosulfate accumulation increases from ~0.9 mM to ~1.6 mM PMID:33922196

Phenotype: chemical compound accumulation: increased (thiosulfate(2-))
Parent terms: is a chemical compound accumulation: increased
